# Trachea-secretory Cell

Organism: Homo sapiens
Source: Enrichr library Tabula Sapiens
Set type: marker genes of a cell type
Resource: https://tabula-sapiens-portal.ds.czbiohub.org/

Genes (100):
ACTG1, AGR2, ANXA1, ANXA2, AQP3, AQP5, B2M, BPIFB1, CD9, CLDN4, CSTB, CXCL1, CXCL17, EEF1A1, ELF3, FOS, GAPDH, GLUL, GSTP1, HBB, HLA-A, HLA-B, KRT18, KRT19, KRT8,
LCN2, LGALS3, MT-ATP6, MT-CO1, MT-CO2, MT-CO3, MT-CYB, MT-ND1, MT-ND2, MT-ND3, MT-ND4, MT-ND5, PRDX1, PTMA, RPL10A, RPL11, RPL12, RPL13A, RPL15, RPL18, RPL18A, RPL19, RPL27A, RPL28, RPL29,
RPL3, RPL30, RPL32, RPL34, RPL36, RPL37, RPL37A, RPL39, RPL41, RPL7A, RPL8, RPLP0, RPLP1, RPLP2, RPS11, RPS14, RPS15, RPS15A, RPS16, RPS18, RPS19, RPS2, RPS21, RPS23, RPS24,
RPS27, RPS27A, RPS28, RPS29, RPS3, RPS3A, RPS4X, RPS6, RPS8, RPS9, S100A11, S100A2, S100A6, S100A9, S100P, SCGB1A1, SCGB3A1, SERF2, SERPINB3, SLPI, TACSTD2, TMSB10, TPT1, TSPAN1, WFDC2
